Relations of Homo sapiens ATP6V1D in curated interaction databases, through Pathway Commons

ATP6V1D interacts with ABCB7 (BioGRID) [PMID 22939629]; ADD1 (BioGRID) [PMID 33961781]; AIMP2 (BioGRID) [PMID 26344197]; ANKRD13D (BioGRID) [PMID 33961781]; AQR (BioGRID) [PMID 33961781]; ARMH3 (BioGRID) [PMID 35831314]; ATP6AP2 (IntAct/BioGRID) [PMID 26186194, 28514442, 33961781, 35271311]; ATP6V0A1 (BioGRID) [PMID 22939629, 33961781, 35271311]; ATP6V0A2 (IntAct/BioGRID) [PMID 22939629, 28514442, 33961781]; ATP6V0A4 (BioGRID) [PMID 33961781]; ATP6V0D1 (IntAct/BioGRID) [PMID 26344197, 28514442, 35271311]; ATP6V1A (IntAct/BioGRID) [PMID 21674799, 26344197, 33961781, 35271311]; ATP6V1B1 (IntAct/BioGRID) [PMID 21674799, 22939629, 26186194, 28514442, 33961781]; ATP6V1B2 (BioGRID) [PMID 22939629, 26344197, 33961781, 35271311]; ATP6V1C1 (BioGRID) [PMID 33961781]; ATP6V1C2 (IntAct/BioGRID) [PMID 26186194, 28514442, 33961781]; ATP6V1E1 (BioGRID) [PMID 22939629, 26344197, 33961781, 35271311]; ATP6V1E2 (BioGRID) [PMID 33961781]; ATP6V1F (IntAct/BioGRID) [PMID 22939629, 26344197, 32296183, 33961781, 35271311]; ATP6V1G1 (BioGRID) [PMID 26344197, 33961781, 35271311]; ATP6V1G2 (BioGRID) [PMID 33961781]; ATP6V1H (BioGRID) [PMID 22939629, 26344197, 33961781, 35271311]; BBLN (IntAct/BioGRID) [PMID 25416956, 32296183, 33961781, 35271311]; CBL (BioGRID) [PMID 36470425]; CEP135 (BioGRID) [PMID 35271311].
ATP6V1D interacts with CIAPIN1 (BioGRID) [PMID 26344197]; CLTC (IntAct/BioGRID) [PMID 26496610]; COG6 (IntAct/BioGRID) [PMID 28514442, 33961781]; COMMD4 (BioGRID) [PMID 26344197]; COMMD8 (BioGRID) [PMID 26344197]; CUL2 (BioGRID) [PMID 26344197]; DAG1 (BioGRID) [PMID 35271311]; DDX28 (BioGRID) [PMID 22939629]; DEFA5 (IntAct/BioGRID) [PMID 28514442]; DISC1 (IntAct) [PMID 31413325]; FXYD1 (IntAct/BioGRID) [PMID 28514442, 33961781]; GOLGA2 (BioGRID) [PMID 25416956]; GOLT1B (IntAct/BioGRID) [PMID 26496610]; HAUS1 (IntAct/BioGRID) [PMID 32296183]; HNF4A (BIND) [PMID 14988562]; IFITM1 (BioGRID) [PMID 34709727]; INS (BioGRID) [PMID 32457219]; KRT27 (IntAct/BioGRID) [PMID 32296183]; MAPK1 (BioGRID) [PMID 26344197]; MAPT (IntAct) [PMID 35063084]; MARCKSL1 (IntAct/BioGRID) [PMID 28514442]; MAX (BIND) [PMID 12808131]; MCMBP (BioGRID) [PMID 26344197]; MPV17 (BioGRID) [PMID 22939629]; MRPL40 (BioGRID) [PMID 22939629].
ATP6V1D interacts with MYC (BIND/IntAct) [PMID 12808131, 21150319]; MYH7 (IntAct/BioGRID) [PMID 26496610]; NCOA7 (BioGRID) [PMID 33961781]; NDC80 (IntAct/BioGRID) [PMID 32296183]; NDUFA13 (IntAct/BioGRID) [PMID 28514442]; NOTCH1 (BioGRID) [PMID 33961781]; NR2F6 (IntAct) [PMID 20195357]; PIN4 (BioGRID) [PMID 35831314]; PKD2 (BioGRID) [PMID 33961781]; PLEKHA4 (BioGRID) [PMID 31091453]; PPP1R14B (BioGRID) [PMID 35831314]; PPP2CA (IntAct/BioGRID) [PMID 26496610]; PRKN (BioGRID) [PMID 35256949]; PSMC1 (IntAct/BioGRID) [PMID 26496610]; PTP4A2 (BioGRID) [PMID 36300783]; PTRH2 (BioGRID) [PMID 22939629]; RAB9A (IntAct/BioGRID) [PMID 29568061]; RANBP1 (BioGRID) [PMID 26344197]; RPS15 (BioGRID) [PMID 22939629]; RPS18 (BioGRID) [PMID 22939629]; RRAGB (IntAct) [PMID 23394946]; SEC31A (BioGRID) [PMID 26344197]; SMAD2 (IntAct) [PMID 20195357]; SNX8 (BioGRID) [PMID 22939629]; SPINK2 (IntAct/BioGRID) [PMID 28514442].
ATP6V1D interacts with TAF1 (BIND) [PMID 12808131]; TBC1D24 (BioGRID) [PMID 33961781]; TCIRG1 (BioGRID) [PMID 22939629, 33961781]; TGOLN2 (IntAct/BioGRID) [PMID 29568061]; TIMM10B (BioGRID) [PMID 33961781]; TIMM29 (BioGRID) [PMID 33961781]; TLDC2 (IntAct/BioGRID) [PMID 28514442, 33961781]; TNFRSF8 (IntAct/BioGRID) [PMID 28514442, 33961781]; TOMM34 (BioGRID/HPRD) [PMID 11913976]; TRIM67 (BioGRID) [PMID 36215168]; UBA5 (IntAct/BioGRID) [PMID 28514442, 33961781]; USP13 (BioGRID) [PMID 33961781]; USP7 (IntAct/BioGRID) [PMID 26496610]; VCP (HPRD) [PMID 11913976]; VPS52 (IntAct/BioGRID) [PMID 25416956, 32296183]; XPNPEP1 (BioGRID) [PMID 22939629, 26344197]; ZNF622 (BioGRID) [PMID 35831314].
ATP6V1D is in a complex with ATP6AP1 (IntAct) [PMID 14681455, 32001091, 33065002]; ATP6AP2 (IntAct) [PMID 14681455, 32001091, 33065002]; ATP6V0A1 (IntAct) [PMID 14681455, 32001091, 33065002]; ATP6V0A2 (IntAct) [PMID 14681455, 32001091, 33065002]; ATP6V0A4 (IntAct) [PMID 14681455, 32001091, 33065002]; ATP6V0B (IntAct) [PMID 14681455, 32001091, 33065002]; ATP6V0C (IntAct) [PMID 14681455, 32001091, 33065002]; ATP6V1A (IntAct) [PMID 14681455, 32001091, 33065002]; ATP6V1F (IntAct) [PMID 14681455, 32001091, 33065002]; ATP6V1H (IntAct) [PMID 14681455, 32001091, 33065002]; RNASEK (IntAct) [PMID 14681455, 32001091, 33065002]; TCIRG1 (IntAct) [PMID 14681455, 32001091, 33065002].